ZK1098.4
Caenorhabditis elegans, WormEnrichr library PPI Hubs BioGRID 2018

Set type: interaction partners of the named gene

Genes (19):
sek-1, ima-3, pbs-6, tpst-2, pas-6, arrd-13, bir-1, slfl-5, nuo-2, ess-2, K06H7.1, rpy-1, phaf-1, mig-5, nhr-67, sca-1, npp-19, fars-1, cks-1
